# muscle thin filament tropomyosin

Organism: Macaca mulatta
Source: Gene Ontology annotations
Aspect: cellular component
Evidence codes: IEA electronic annotation

A form of the tropomyosin dimer found associated with actin and the troponin complex in muscle thin filaments.

Genes annotated directly: part of, IEA (6):
TPM4, TPM3, H9H3N9, TPM2, A0A5F8APT4, TPM1

Identifier: GO:0005862
Parent terms: is a protein-containing complex; part of striated muscle thin filament
